cerebellum formation (GO:0021588)
Mus musculus, miEAA, GO Annotations indirect mature

microRNAs (4):
mmu-miR-146a-5p, mmu-miR-148a-3p, mmu-miR-19b-3p, mmu-miR-98-5p
